microRNA set: transforming growth factor beta complex (GO:0099126)
Species: Mus musculus
Database: miEAA, GO Annotations indirect mature

microRNAs (19):
mmu-miR-1192, mmu-miR-130b-3p, mmu-miR-141-3p, mmu-miR-145a-5p, mmu-miR-181b-5p, mmu-miR-199a-5p, mmu-miR-200a-3p, mmu-miR-2136, mmu-miR-23a-3p, mmu-miR-23b-3p, mmu-miR-29b-2-5p, mmu-miR-29b-3p, mmu-miR-31-5p, mmu-miR-335-3p, mmu-miR-466d-5p, mmu-miR-466i-5p, mmu-miR-466k, mmu-miR-466l-5p, mmu-miR-495-3p
